Organism: Drosophila melanogaster
Source: Gene Ontology annotations
Aspect: cellular component
Evidence codes: IBA biological aspect of ancestor; IDA direct assay; ISS sequence or structural similarity

Genes annotated directly (17):
- Rab9Fb (Rab at 9Fb): located in, IDA PMID:29935791
- Sec24CD (Secretory 24CD): is active in, IBA | located in, IDA PMID:20045324
- Sec24AB (Secretory 24AB): is active in, IBA
- Rab1 (Rab1): located in, IDA PMID:29935791
- Tango1 (Transport and Golgi organization 1): is active in, IBA | located in, IDA PMID:19942856; IDA PMID:23369713
- PGAP5 (Post-GPI attachment to proteins 5): located in, ISS
- fws (four way stop): located in, IDA PMID:15385627
- Sec16 (Secretory 16): is active in, IBA | located in, IDA PMID:18614796; IDA PMID:25862246
- cup (cup): colocalizes with, IDA PMID:16256742
- Yip1d1 (Yip1 domain-containing 1): located in, IDA PMID:29769219
- Sec31 (Secretory 31): is active in, IBA | located in, IDA PMID:20045324
- Sec23 (Secretory 23): is active in, IBA | located in, IDA PMID:15385627; IDA PMID:18614796
- Sar1 (Secretion-associated Ras-related 1): is active in, IBA | located in, IDA PMID:18614796
- me31B (maternal expression at 31B): colocalizes with, IDA PMID:16256742
- Yif1 (Yip1-interacting factor 1): located in, IDA PMID:29769219
- Rab2 (Rab2): located in, IDA PMID:29935791
- tbc (trabuco): located in, IDA PMID:29935791

GO term: endoplasmic reticulum exit site
An endoplasmic reticulum part at which COPII-coated vesicles are produced.
Identifier: GO:0070971
Synonyms: ER exit site; transitional ER
Parent terms: is a cellular anatomical structure; part of endoplasmic reticulum
